Disease: X-linked chondrodysplasia punctata 2
Species: Rattus norvegicus
Database: Rat Genome Database disease ontology annotations
Description: A chondrodysplasia puncata that has material basis in mutation in the gene encoding delta(8)-delta(7) sterol isomerase emopamil-binding protein on chromosome Xp11.
Identifier: DOID:0080352
Synonyms: CDPX2; CDPXD; Conradi-Hunermann-Happle Syndrome; Conradi Hunermann Syndrome; Conradi Hünermann Happle syndrome; Conradi Hünermann Syndrome
Parent terms: is a X-linked dominant disease; is a chondrodysplasia punctata
Child terms with annotated genes: chondrodysplasia with platyspondyly, distinctive brachydactyly, hydrocephaly, and microphthalmia (1)
Evidence codes: ISO sequence orthology

Genes annotated directly (1):
- Ebp (EBP, cholestenol delta-isomerase): ISO from OMIM; ISO from ClinVar PMID:10391218

Further genes annotated to more specific terms (1):
Hdac6
